chr17 7017615 7018022
Homo sapiens, miEAA, miRBase Cluster precursor

microRNAs (2):
- hsa-mir-195
- hsa-mir-497
